Organism: Homo sapiens
Source: Enrichr library Rummagene signatures
Set type: gene sets mined from supplementary tables of open-access papers
Resource: https://rummagene.com/

Labelled up (825):
MDH2, UBE2D1, PSMD10, SEPHS2, PHB2, POLR2K, BECN1, CALB1, NDUFAF5, SLC25A17, AVL9, MRPL23, RAB35, COXFA4, PSMA1, SYNCRIP, G3BP2, EEF1E1, SLC25A14, RAB6C, HSPA4L, SC5D, STMN3, KIF2A, DYNLRB1,
DMAC2L, MRM2, TTPAL, TIMM23B, MRPL16, PFN2, CCDC22, FZR1, BPNT2, DNM1L, BUB1B-PAK6, MAPK9, UROD, NEDD8, MRPL18, FAIM, SRSF9, TBC1D30, PTRH2, MRPS28, SNRNP27, MTX2, DRG1, AGK, LAMTOR5,
MTCL1, DBNDD1, ME2, PSMB6, CDK5, METTL13, GLMN, ODF2, ELAC2, SRD5A3, TUBB4B, GOSR2, DYNC1I1, NPTX2, GOLPH3L, SRR, ZWINT, RPAP3, PRAF2, NIF3L1, NDC1, GMDS, SAE1, PPID, HSP90AB1,
VDAC1, MRPL12, GCFC2, BLMH, ADSL, SMARCA1, NIT2, DDX41, CARS1, QPCTL, APEH, YAF2, SCLY, FH, PSME3, RPP40, NDUFA8, EPCAM, ERI3, LYSET, UBE2A, YEATS4, MLLT11, SMAP1, INCENP,
ALDH1A3, GUF1, ORC3, TIMM8B, TIMM17A, DLAT, AP2M1, CCT5, HACD3, MRPS7, SIDT1, AAGAB, SOS1, POLR2C, TBPL1, SPCS1, ZMPSTE24, TNFRSF21, SOD1, HEMK2, NDUFAB1, YIPF5, PQBP1, UBFD1, ACO2,
PCSK1, PPP3R1, GLRX2, JMJD4, METTL1, PTDSS1, RNMT, EIF2B3, FKBP11, DUSP14, PPP2R1A, NSDHL, SLC38A6, PPP3CB, ZMYM4, IMPACT, SLC39A9, OAZ1, SNAPC5, PRMT7, CLCN3, KPNA1, PSMC5, CSNK1G3, NCDN,
CCT6B, ENTPD6, HSP90AB3P, LANCL1, MLH3, COX8A, PFKP, GLO1, PUF60, JPT1, NDUFC2, UQCRC2, TM2D1, RARS1, PTPRF, PSMD8, ARIH1, MAGED1, CKAP2, TPI1, SCAMP5, VAMP7, GCLM, WBP11, UBA5,
PSMA7, APMAP, NSF, GGH, NME2, PARP2, GRPEL1, NOLC1, SMS, POLE3, TIMM23, PEDS1, ORC5, MFF, PEX7, COCH, EBNA1BP2, NUDT21, RAC1, CUL4B, RIMBP2, INSM1, METAP1, COPS7A, EMC9,
RPA3, LEPROTL1, RIMS1, COQ2, MRPS35, OXA1L, ATP6V1G1, CTPS1, FHL2, ATP2C1, SEC22B, SUSD4, PCYOX1L, SLC25A32, SMYD2, DPM1, SSX2IP, CPSF6, PSMC3, STAM, SEC61A2, SLC39A7, LRP12, SMYD3, C1QBP,
NCALD, NEU1, ANKRD17, GOT1, UTP25, LYRM2, HARS1, RBM12, TOMM22, BCKDK, TFB2M, NMD3, NME2P1, PIGH, ENOPH1, POLDIP2, NAT10, RAB15, TOR1A, ARG2, CAMK2B, ATP13A2, SEH1L, MRTO4, PHF14,
CDC50A, ZNF836, RACGAP1, MIPEP, GAD1, HSPA9, NIPSNAP1, ACLY, B3GALNT1, TBCE, SUMO1, BRF2, ZW10, PTGES3, TRIM27, GAPVD1, SPATS2, PSMA5, HSPD1, LGALS8, STYK1, MTMR2, MECR, MRPL13, ZNF267,
NMU, TCP1, ARF3, ATXN7L3B, ATP9A, PTS, MET, EIF3C, RPGRIP1L, TFCP2, AKR1A1, GPATCH2, SNRPD1, CPD, WASHC5, DDX1, TYW2, APOO, MAGOH, TAF12, CELF1, UBE3B, FIBP, PSMD1, RCN2,
SEC23IP, MTCH2, COPS5, TMEM97, INPP4B, INTS13, GPI, GEMIN6, GLB1, RTCA, RANGAP1, CFL1, NUS1, NDUFC2-KCTD14, CYB561, PHTF1, TRPM2, DHX15, P4HTM, TMEM70, PIAS2, MRPS15, CIAPIN1, PPP2R5D, ACP1,
GAPDH, RAB6B, CCT8, MRS2, DEDD, SLC25A22, VRK1, PNKP, KIAA1549L, BZW1, OSBPL3, CNIH3, AGMAT, WDR70, HEATR3, GFPT1, SENP5, CAPRIN1, PCMT1, B4GALT7, AASDHPPT, DDI2, LBX2, SERPINI1, PTGES3L-AARSD1,
CLGN, NDUFA7, BZW2, TUBA1C, PPP2CA, STEAP1B, ZNHIT3, AP2B1, NETO2, PSMB1, UCK2, PSD3, DEF8, RER1, HLTF, EIF5A2, CCT2, BMAL2, HPRT1, AP1S1, ATP6V1C1, FZD3, TTC9, CDC123, YWHAZ,
ZNF841, PSMD14, CISD1, GSTZ1, MYL6B, PTGES2, FBXO28, LIAS, ATP6V0B, DUSP12, DCTD, IMP3, PDIA6, PPP1CA, ATP6V0E2, PCCB, GALNT11, FAM216A, PEX1, NOP16, PPAT, MRPS22, ABCF3, DNAJA2, PCP4,
LIMK1, ECD, TRAPPC2L, SSBP1, DHRS11, IMP4, MINDY3, ELP3, DPY19L1, RFX5, PIGP, BRD9, UAP1, TOMM70, MTMR1, GTF2H5, GNB1, PIH1D1, PAH, B4GALT6, FHOD3, COQ3, RBFOX2, RANBP9, ORC4,
BABAM2, COMMD8, MSANTD3-TMEFF1, RUSC1, ATXN10, PMPCA, ENC1, RNGTT, RRAGB, CXXC4, GOLT1B, TLK1, NAA50, RFC3, SUPV3L1, CYC1, TUBA1B, MEST, HRAS, ITPA, GOT2, PRDX3, RPS6KC1, ARPP19, SCAMP1,
ZFAND1, PANX1, FHIT, PEX11B, AIFM1, PARN, TIMM10, PARL, SNRNP25, ATP5F1B, PSMB2, STOML2, NUBPL, LSM4, MRPL48, METTL22, PYCR3, TM9SF2, MTPAP, BRAF, DZANK1, GABRA4, NUDT4, ATF2, BEAN1,
FOXK2, EDC3, GCAT, THY1, ARMCX5, MSH3, PIP4K2B, TUSC2, TASP1, COX7A2L, PDK3, YKT6, AIMP2, STEAP1, ARFGEF1, ARPC1A, CUTA, STK39, USP14, DENR, TUBGCP5, MMADHC, LRRC20, UQCRC1, DDX10,
PPP1R2B, CDC27, ABHD10, DIABLO, CCDC6, ARF5, PSMB5, EIF2B2, ABITRAM, OAZ2, RAB6D, ADSS2, SRM, RASAL1, ARL1, PRMT5, EXOSC4, STX18, GSS, BCAS2, TRIM32, EBP, PNPO, KDM1A, PSMD2,
NCKAP1, PMS2, GLS2, PSMD12, MRPL15, BYSL, SLC30A9, PRPS1, MED28, FJX1, UBE2M, OSBP, PSMG1, ETNK1, B9D1, MRPL22, PTP4A1, LRRC40, EXTL2, PPME1, UTP11, AMACR, KIF3C, SRSF2, SLC33A1,
AACS, LANCL2, COPS3, ZNF593, YTHDF2, MZT2A, MRPL42, PSMD7, BPHL, ACTR3B, TRIP12, SPCS3, TUBA3C, NARS2, GNAS, WDR46, IDH2, COMMD10, GGCT, STAT1, EIPR1, RWDD2A, NHP2, PEX3, MRPS33,
HSPA8, ERP29, COG8, RABIF, TUBB, DCTPP1, NDUFB11, CLASP2, CACNA1D, SMC2, TIMCC, RPRD1A, TUBA4A, ABCF1, SMARCA4, PREPL, ASH2L, NANS, UTP18, TMEM126B, VDAC3, ATR, RAD51C, RMND1, DPP3,
TUBA3D, HTRA2, DCAF17, TSPYL4, UBE2K, CMAS, PPP1R2, NRIP3, TRPC4AP, ME1, ZNF45, THOC7, TMED2, AGBL5, CACNB3, BRCC3, NDUFA10, TWIST1, THNSL1, TRAP1, IRGQ, TXNDC9, PGRMC1, GDI2, ZNRD2,
SRPRB, MAST1, ZNF318, DUSP4, RAB1A, GLRB, MLH1, AARSD1, ENO2, PEDS1-UBE2V1, FEN1, MAD2L1, MRPS30, LDHB, MPI, HLCS, TTLL1, UCHL5, SLBP, LYRM4, CKMT1A, SRD5A1, H2AZ1, CIAO1, OLA1,
RTF1, PLAA, NDUFB6, IARS1, TMEFF1, CKMT1B, BABAM1, PRPF19, TM7SF2, ACAT2, MAPKAP1, SPTBN2, MRPL11, KATNB1, CCT4, GLRX3, PPP1R2P1, COPS6, LAPTM4B, ACP2, TEX10, MCTS1, ARF4, SYBU, FARSA,
MRPL4, TMEM14A, PDCD6, BNIP1, RRM1, GPHRB, CTNNA2, SCFD1, MOSPD1, CABYR, MED6, API5, MAGED2, TOX3, SLC39A6, TMEM135, PYGB, EIF2S1, ACOT8, SLC35B1, PCNX2, ZWILCH, HMGCS1, MTUS2, TEX30,
TESC, DNM1, PLCB1, RAC3, STK25, LDHA, DIMT1, RNFT2, PSMD5, SPINT2, MCAT, GDAP1, PAK6, VBP1, NUP93, CLTC, UXS1, EIF3CL, TUBB2A, TSN, TMED3, POLR3C, TMEM177, STAU2, ANKH,
WDR12, TUBGCP4, IARS2, UBE2NL, APEX1, OCRL, CKAP5, TBL1XR1, ARFGEF2, OXCT1, NF1, CERS6, PCLO, TOPBP1, IQSEC1, PFDN4, COX5A, NDUFS2, COPS8, RAB6A, LAGE3, UROS, TDRKH, PSMA4, PSMD13,
TMEM209, NME1-NME2, GTF2H1, KIF11, FKBP3, RBM3, CCDC51, AGA, ABCE1, TMEM208, GPHRA, SRPK2, CREB3, ZKSCAN5, AZIN1, OGFOD1, EFR3A, COG5, ANKRD26, ADK, NSA2, CNPY2, NDRG3, DOLK, VARS1,
TFR2, DLG3, KLHL7, SRRD, TRAPPC3, HSF2, FLAD1, POLR3G, PIK3R4, AVEN, NME5, ERC2, LETMD1, HSPA13, ACTG1, GNS, CDKN3, SNU13, UBE2N, GMFB, CGREF1, QPCT, TARS1, GABRB3, MSH2,
MZT2B, DDB1, MRPL2, ZDHHC4, MRPS27, CCNB1, CCNH, YIPF1, CDC40, EGR4, TUBB3, NAPG, AP2S1, SAR1A, MRPL58, RPA2, NCBP1, POLR3K, SLC12A2, PRC1, CORO2A, SNRPB2, ERO1A, USP46, HS2ST1

Set: PMC3930576-pgen.1004173.s004.xls-2 CNS Down 2 CANCER Up-883 Genes
Study: PMC3930576
